Organism: Salmonella enterica Typhimurium LT2
Source: iModulonDB, dataset core
Method: independent component analysis of an RNA expression compendium
Expression variance explained: 3.39%

Member genes:
- STM0080: putative outer membrane lipoprotein [Cell wall/membrane/envelope biogenesis]
- gcd (STM0169): glucose dehydrogenase [Carbohydrate transport and metabolism]
- STM0360: cytochrome BD2 subunit I [Energy production and conversion]
- STM0361: cytochrome BD2 subunit II [Energy production and conversion]
- yahO (STM0366): putative periplasmic protein [Function unknown]
- psiF (STM0384): induced by phosphate starvation [Function unknown]
- ybaY (STM0465): glycoprotein/polysaccharide metabolism [Function unknown]
- ybdK (STM0583): putative cytoplasmic protein [Nucleotide transport and metabolism]
- ybdR (STM0615): putative dehydrogenase [Amino acid transport and metabolism]
- phrB (STM0709): deoxyribodipyrimidine photolyase (photoreactivation) [Coenzyme transport and metabolism]
- ybgS (STM0759): putative homeobox protein [Function unknown]
- ybhN (STM0811): putative negative regulator [Function unknown]
- ybhO (STM0812): cardiolipin (CL) synthase [Lipid transport and metabolism]
- ybhP (STM0813): putative cytoplasmic protein [Replication, recombination and repair]
- dps (STM0831): stress response DNA-binding protein; starvation induced resistance to H2O2 [Inorganic ion transport and metabolism]
- poxB (STM0935): pyruvate dehydrogenase/oxidase FAD and thiamine PPi cofactors, cytoplasmic in absence of cofactors [Amino acid transport and metabolism]
- ycaP (STM0976): putative inner membrane protein [Function unknown]
- yccJ (STM1118): putative cytoplasmic protein [Function unknown]
- wraB (STM1119): trp-repressor binding protein [Coenzyme transport and metabolism]
- msyB (STM1153): acidic protein suppresses mutants lacking function of protein export [Function unknown]
- STM1260: putative inner membrane protein [Cell wall/membrane/envelope biogenesis]
- STM1261: putative cytoplasmic protein
- STM1265: putative response regulators [Transcription]
- STM1267: putative cytoplasmic protein [Function unknown]
- yeaQ (STM1274): putative inner membrane protein [Function unknown]
- yeaG (STM1285): putative Ser protein kinase [Signal transduction mechanisms]
- osmE (STM1311): transcriptional activator of ntrL gene [Cell wall/membrane/envelope biogenesis]
- katE (STM1318): catalase [Inorganic ion transport and metabolism]
- sodC (STM1440): copper/zinc superoxide dismutase [Inorganic ion transport and metabolism]
- STM1513: putative cytoplasmic protein [Function unknown]
- ydeI (STM1515): putative periplasmic protein [Function unknown]
- STM1558: putative glycosyl hydrolase [Carbohydrate transport and metabolism]
- STM1559: putative glycosyl hydrolase [Carbohydrate transport and metabolism]
- STM1560: putative alpha amylase [Carbohydrate transport and metabolism]
- STM1561: putative outer membrane or secreted lipoprotein [Function unknown]
- rpsV (STM1565): 30S ribosomal subunit protein S22 [Translation, ribosomal structure and biogenesis]
- yncD (STM1587): putative outer membrane receptor [Inorganic ion transport and metabolism]
- yncC (STM1588): putative gntR family regulatory protein [Transcription]
- yncB (STM1589): putative NADP-dependent oxidoreductase [Function unknown]
- STM1624: putative cytoplasmic protein [Function unknown]
- yciG (STM1728): putative cytoplasmic protein
- yciF (STM1729): putative cytoplasmic protein [Function unknown]
- chaB (STM1770): cation transport regulator [Function unknown]
- treA (STM1796): trehalase, periplasmic [Carbohydrate transport and metabolism]
- ymgE (STM1797): putative transglycosylase-associated protein [Function unknown]
- ycgB (STM1804): putative cytoplasmic protein [Function unknown]
- STM1851: putative cytoplasmic protein [Function unknown]
- yebF (STM1881): putative periplasmic protein [Function unknown]
- otsA (STM1928): trehalose-6-phosphate synthase [Nucleotide transport and metabolism]
- otsB (STM1929): trehalose-6-phosphate phophatase, biosynthetic [Carbohydrate transport and metabolism]
- ftnB (STM1932): ferritin-like protein [Inorganic ion transport and metabolism]
- yodD (STM1984): putative cytoplasmic protein [Function unknown]
- yedP (STM1986): putative hydrolase of the HAD superfamily [Function unknown]
- STM1987: putative inner membrane protein [Signal transduction mechanisms]
- yegS (STM2140): putative diacylglycerol kinase catalytic domain containing protein [Nucleotide transport and metabolism]
- fbaB (STM2141): 3-oxoacyl-[acyl-carrier-protein] synthase I [Carbohydrate transport and metabolism]
- yehW (STM2162): putative ABC-type proline/glycine betaine transport system, permease component [Inorganic ion transport and metabolism]
- yehX (STM2163): putative ABC-type proline/glycine betaine transport system, ATPase component [Amino acid transport and metabolism]
- yehY (STM2164): putative ABC-type proline/glycine betaine transport system, permease component [Inorganic ion transport and metabolism]
- yehZ (STM2165): putative ABC superfamily transport protein (bind_prot) [Cell wall/membrane/envelope biogenesis]
- yohF (STM2171): putative oxidoreductase [Lipid transport and metabolism]
- yfcG (STM2349): putative glutathione S-transferase [Post-translational modification, protein turnover,and chaperones]
- yfdC (STM2393): putative transport [Inorganic ion transport and metabolism]
- nupC (STM2409): NUP family nucleoside transport protein [Intracellular trafficking, secretion, and vesicular transport]
- talA (STM2473): transaldolase A [Nucleotide transport and metabolism]
- tktB (STM2474): transketolase 2 isozyme [Carbohydrate transport and metabolism]
- STM2655: putative cytoplasmic protein [Function unknown]
- ygaF (STM2790): putative sarcosine oxidase-like protein [Function unknown]
- ygaU (STM2795): putative LysM domain protein [Function unknown]
- yqaE (STM2796): putative YqaE family transport protein [Function unknown]
- ygaM (STM2802): putative inner membrane protein [Function unknown]
- ygdI (STM2983): putative lipoprotein [Cell wall/membrane/envelope biogenesis]
- galP (STM3091): MFS family galactose:proton symporter [Intracellular trafficking, secretion, and vesicular transport]
- yghA (STM3157): putative oxidoreductase [Lipid transport and metabolism]
- oat (STM3218): putative acetylornithine aminotransferase [Coenzyme transport and metabolism]
- yqjG (STM3233): putative glutathione S-transferase [Post-translational modification, protein turnover,and chaperones]
- yhbO (STM3269): putative intracellular proteinase [Function unknown]
- yhcO (STM3363): putative cytoplasmic protein [Transcription]
- bfr (STM3443): bacterioferrin [Inorganic ion transport and metabolism]
- fic (STM3470): putative cell filamentation protein [Cell cycle control, cell division, chromosome partitioning]
- yhfG (STM3471): putative cytoplasmic protein [Function unknown]
- glgB (STM3538): 1,4-alpha-glucan branching enzyme [Carbohydrate transport and metabolism]
- ggt (STM3551): gamma-glutamyltranspeptidase [Cell wall/membrane/envelope biogenesis]
- ugpB (STM3557): sn-glycerol 3-phosphate transport protein [Carbohydrate transport and metabolism]
- yhjG (STM3610): putative inner membrane protein [Cell wall/membrane/envelope biogenesis]
- yhjY (STM3641): putative lipase [Cell motility]
- yiaG (STM3648): putative transcriptional regulator [Transcription]
- STM3681: putative transcriptional regulator [Carbohydrate transport and metabolism]
- STM3688: putative cytoplasmic protein [Function unknown]
- STM3774: putative inner membrane protein
- yjbJ (STM4240): putative cytoplasmic protein [Function unknown]
- phnB (STM4288): putative cytoplasmic protein [Function unknown]
- proP (STM4290): MFS family low-affinity proline transporter [Amino acid transport and metabolism]
- blc (STM4339): outer membrane lipoprotein [Cell wall/membrane/envelope biogenesis]
- yjgB (STM4486): putative alcohol dehydrogenase [Energy production and conversion]
- STM4519: putative NAD-dependent aldehyde dehydrogenase [Energy production and conversion]
- osmY (STM4561): hyperosmotically inducible periplasmic protein [Function unknown]

iModulon: rpoS iModulon
Regulator: rpoS
Category: Uncharacterized
Overlap with the known regulon: precision 13%, recall 32%
